Organism: Canis lupus familiaris
Source: miRDB v6.0
Method: targets predicted by MirTarget, scored from 50 to 100; a score above 80 is most likely real

Predicted targets, score 80 to 90 (51):
SECISBP2L ROBO2 RAB31 PRRX1 CEP57 GDAP1 FAT2 ATXN7 C1H18orf63 SOHLH2 LOC490770 DNAJB14 HEBP2 ZNF148 CCDC62 CXXC4 SHOC2 CDCA7L SRGAP1 CDKN2AIP CNBP DMXL1 UBE2K STX17 C28H10orf88
PAN3 YME1L1 BBS5 EGLN1 SERINC5 DOLPP1 MPZL2 ZNF277 MTX3 NEDD4L EPC2 ZBED4 CEP97 CLDN8 TXNDC9 ALCAM USP42 GLIS3 SENP7 RAPGEF5 ZBTB6 RAP2A NYAP2 TBP KIF18A
HEATR3

Predicted targets, score 90 to 100 (20):
- ANK2 (ankyrin 2)
- AP1G1 (adaptor related protein complex 1 subunit gamma 1)
- CCDC171 (coiled-coil domain containing 171)
- COQ2 (coenzyme Q2, polyprenyltransferase)
- CTSO (cathepsin O)
- DAZAP1 (DAZ associated protein 1)
- DCUN1D4 (defective in cullin neddylation 1 domain containing 4)
- EEA1 (early endosome antigen 1)
- FMR1 (Fragile X messenger ribonucleoprotein 1)
- GOLGA3 (golgin A3)
- GRB2 (growth factor receptor bound protein 2)
- PSD3 (pleckstrin and Sec7 domain containing 3)
- SEC23A (SEC23 homolog A, COPII coat complex component)
- SPATA17 (spermatogenesis associated 17)
- SRSF2 (serine and arginine rich splicing factor 2)
- THAP1 (THAP domain containing 1)
- TMEM59 (transmembrane protein 59)
- TPM1 (tropomyosin 1)
- TRPS1 (transcriptional repressor GATA binding 1)
- ZNF652 (zinc finger protein 652)

Transcript models since retired from RefSeq, score 80 or more (134):
- XM_014110079
- XM_014109503
- XM_005617981
- XM_014109502
- XM_005634374
- XM_005639422
- XM_005628959
- XM_014108309
- XM_546303
- XM_014122145
- XM_014118592
- XM_014122144
- XM_005630924
- XM_005629723
- XM_014120001
- XM_014109735
- XM_014106577
- XM_014117777
- XM_005629722
- XM_005633764
- XM_014111220
- XM_014118897
- XM_005628184
- XM_005615369
- XM_005632025
- XM_014122289
- XM_005615922
- XM_540977
- XM_005623075
- XM_014107579
- XM_014118591
- XM_005640384
- XM_014122146
- XM_014121802
- XM_539952
- XM_014117776
- XM_005621118
- XM_014109029
- XM_005624310
- XM_014109736
- XM_014113062
- XM_005639587
- XM_005630334
- XM_005630310
- XM_005624202
- XM_005619450
- XM_014118799
- XM_014111330
- XM_014120088
- XM_014120820
- XM_014118801
- XM_014118800
- XM_014106574
- XM_005625737
- XM_014109909
- XM_005618187
- XM_005634371
- XM_005624676
- XM_014116447
- XM_005628183
- XM_014109734
- XM_537432
- XM_014122287
- XM_005615370
- XM_014120004
- XM_014120819
- XM_005616231
- XM_003433287
- XM_014120006
- XM_005628956
- XM_014117775
- XM_014109014
- XM_014109902
- XM_005618188
- XM_005623718
- XM_014110858
- XM_540138
- XM_014109901
- XM_005632023
- XM_014119555
- XM_014108971
- XM_005635756
- XM_005630335
- XM_005639424
- XM_014122288
- XM_005629550
- XM_014108090
- XM_014121863
- XM_003433561
- XM_532048
- XM_849416
- XM_014106575
- XM_014118210
- XM_005632022
- XM_005621117
- XM_014120005
- XM_005624991
- XM_003432496
- XM_005642366
- XM_014120818
- XM_005634785
- XM_014108939
- XM_014106576
- XM_014117778
- XM_014117730
- XM_014112248
- XM_545140
- XM_005615923
- XM_536242
- XM_005634376
- XM_014109904
- XM_005628960
- XM_005638758
- XM_014119889
- XM_005639423
- XM_005635182
- XM_005634372
- XM_014109504
- XM_014120003
- XM_005635181
- XM_014122143
- XM_014122785
- XM_014109733
- XM_014120817
- XM_005628957
- XM_005631982
- XM_005622432
- XM_005615928
- XM_014121837
- XM_005615368
- XM_014109555
- XM_003434127
- XM_014115882
- XM_542771

microRNA: cfa-miR-302b
